# PMC3564263-msb201265-s7.xls-Up-regulated genes-Ectoderm Development

Organism: Homo sapiens
Source: Enrichr library Rummagene signatures
Set type: gene sets mined from supplementary tables of open-access papers
Resource: https://rummagene.com/

Labelled up (46):
MEIS2, TMIGD1, EPHB3, NR4A2, ELAVL2, UNC5B, RYK, NEFL, FGF4, ABL2, ENC1, GLIS3, ZIC2, PHC2, LMO4, VGF, PCDH8, ADAMTSL1, GCM1, FGF1, PCDH19, AEBP2, EN2, NES, RNF19A,
TGIF1, FOXO1, PBX3, CSTF2, INA, NEUROG2, ADAMTS19, JAK2, LIMA1, DST, CDH3, LHX2, EFNB1, PRKN, MAPKBP1, DCC, CDK5RAP2, NEO1, CDH2, ROBO1, STMN1

Study: PMC3564263
